[3H]RY80
Homo sapiens, Probes & Drugs

Targets (9):
- GABRA1 (gamma-aminobutyric acid type A receptor subunit alpha1): biochemical pActivity 7.55; cellular pActivity 7.55
- GABRA2 (gamma-aminobutyric acid type A receptor subunit alpha2): biochemical pActivity 7.67; cellular pActivity 7.67
- GABRA3 (gamma-aminobutyric acid type A receptor subunit alpha3): biochemical pActivity 7.59; cellular pActivity 7.59
- GABRA4 (gamma-aminobutyric acid type A receptor subunit alpha4): cellular pActivity 7.78
- GABRA5 (gamma-aminobutyric acid type A receptor subunit alpha5): binding agent; biochemical pActivity 9.2
- GABRA6 (gamma-aminobutyric acid type A receptor subunit alpha6): biochemical pActivity 7.54; cellular pActivity 7.54
- GABRB2 (gamma-aminobutyric acid type A receptor subunit beta2): cellular pActivity 7.59
- GABRB3 (gamma-aminobutyric acid type A receptor subunit beta3): biochemical pActivity 7.54; cellular pActivity 7.54
- GABRG2 (gamma-aminobutyric acid type A receptor subunit gamma2): biochemical pActivity 7.54; cellular pActivity 7.54
